Compound: Salbutamol
Species: Homo sapiens
Database: DSigDB
Evidence: ChEMBL activity

Targets (1):
- ADRB2 (adrenoceptor beta 2)
